Organism: Mus musculus (genes given as human orthologs)
Source: Harmonizome dataset Allen Brain Atlas Adult Mouse Brain Tissue Gene Expression Profiles
Set type: tissue
Association: gene-tissue associations by differential expression of gene across tissues
Measurement: gene expression by in situ hybridization

High expression (231):
RTN1 TAS2R42 NEGR1 SNCB DNAJC10 PHYHIPL TAFA2 ZNF777 HIPK4 IRF2BP1 TPPP2 FUT2 SLC17A4 C12orf71 CCNE1 SLC30A3 PLXND1 ACTG1 MUC20 HSBP1 CS NMT2 CSRNP2 LANCL2 ANKEF1
PSMB5 ELP6 VIPAS39 TMEM247 CRACR2A CCKBR PCIF1 CCDC54 CABP2 LRRIQ1 TFEC KLHL41 POLD4 CASP3 SELENOW FAT1 CENPT RRAD ZNF469 NIFK SORBS2 TFDP1 ARL6IP5 EFL1 PRKCQ
OCRL MIS12 PRPH EPHA5 SLC22A24 DKK2 MXD4 UBE2Q1 BCDIN3D MMADHC TRIM60 SIGLEC10 CAV2 UGT2B10 TSPAN13 LIPG ACP3 PRPF39 LRRC66 SLC39A11 ATOH8 GNB4 A1CF MBLAC2 MYH3
PARD3B TSNAX CEP95 ZNF148 ARPP21 FBXO45 PIBF1 SAMD4B IDH3A PDZRN3 HRAS PHF21B ADD1 PRKCI ZNF697 AP3S1 ST14 ACMSD ROM1 NTRK3 TSC22D2 SLC9A4 CPXCR1 ZNF446 GSTK1
BBIP1 FSTL3 PAWR FEM1A CATSPERB STRA8 LRRN4CL JDP2 KRT23 ZNF830 CD19 CRTC2 APOB ARHGEF28 POLA1 PKN1 IRX6 ERC2 PADI3 C10orf62 NANOS2 EPHA3 GIPC1 HNRNPUL2 VSTM2B
CMPK1 BCL7C LUZP2 MED10 MINDY2 HMGCR TWIST1 MTARC2 MTA1 KICS2 RAB23 RNF167 TAS2R31 AFG3L2 TMEM138 TUSC2 XKR7 TXNDC15 FSD2 POMK ENDOU ERP27 C5orf52 MICAL1 PPP2CA
STOM STX1A GLB1L2 FBXO6 NPPC TPX2 OPN1SW MSTN TYROBP CCDC148 SMPD4 PCSK9 EPB42 LRRC57 HSPA1L TRIM50 ACER1 CARM1 TSSK2 GATB MSC TARM1 GPR162 BMP4 PEX5
SF3B5 ADAMTS8 ZBTB10 LARS1 ZNF395 TSPEAR TRIM9 RFX2 ELK3 CLK2 GALK2 CCN3 WDR13 WARS2 MALSU1 RUNX3 NPM2 PPFIBP1 NVL SUGCT JMJD4 DDA1 ACVR2A DMRT1 KCNJ4
XRCC6 BKGD PPP1R1B MAP2 GREM2 WDR45B POLR2E TOGARAM2 KCTD11 ACKR1 C1QTNF4 CDC37 TOMM6 VGF TCTN2 CDPF1 LMO7 BRPF3 PIK3AP1 ZNF366 CHRND STK38 SPC24 FBXL6 MSRB1
NABP2 INSIG2 POLR2K LY96 G6PC2 NPBWR1

Low expression (423):
MAEL, SYT8, TAS2R13, HYAL4, ITGA8, C8orf58, FANCC, SREBF1, KRTDAP, TNFSF13B, ZNF559-ZNF177, OR51S1, SLC16A3, AP5B1, C1orf50, MTUS2, KRT81, CLDN7, HYKK, ARHGAP12, OR51E1, HEMK1, TRMU, RTTN, ATP7B,
PHLDB2, ITGA3, SPSB2, RGS9BP, KCNJ8, SLC39A13, ACADL, HTR2B, GJB6, TSPAN8, ZAN, OR3A3, ANXA1, ATP7A, GNPDA2, CTIF, LSM6, CFL2, PALS2, MRO, CD151, AGBL1, NEMP1, MRPS11, HCCS,
SMC6, TPCN2, ZPBP, NEURL2, MTM1, ICMT, REG1B, TSPAN12, NLRP12, LGALS3BP, WNT6, STK36, CA13, ODF4, TAF9B, MTHFS, HCN4, HYCC2, PREX2, TUBB1, TSC22D3, VWCE, AGTRAP, PCOLCE, AXDND1,
NKAIN3, ZNF567, AHNAK, ITGB3BP, MSTO1, TEAD1, TLR7, KCTD8, SMARCD2, CETN1, KCTD5, CCDC61, TMEM41A, SLC25A10, SPAST, CCL25, NKAIN4, NRBP1, MEX3C, PDCD1LG2, TTC4, SLC11A2, CLDN4, DENND4B, IL27RA,
PLD5, CCND3, WNT2B, DLEC1, TAOK2, MROH7, NTN4, RACK1, TTC38, CLIC3, P2RX6, ANKRD55, CAPN2, RNF213, SAMD3, RAB20, RP1, CES4A, PROM2, ERMARD, PRKRA, ADGB, CXCL6, OR7C2, AVP,
CSRP2, STK33, LRRC3C, SORBS3, CTRC, CREBL2, HEMGN, IFNK, CRYGN, MTHFD1, ITIH3, SPTSSB, TMBIM4, MAP2K7, AIF1, PIK3CA, PAQR6, CDH19, NDUFA3, CRPPA, CCDC146, KAT5, KNDC1, ATG2B, ONECUT1,
COL13A1, MYO1A, MXRA8, TPRA1, CEP162, AKAP12, SCGN, EPCIP, ARHGEF1, PMP22, COASY, MICALL2, TXLNG, DDX47, GALE, PARP2, DTL, RASSF8, SCNM1, CD55, OR4C3, CFH, PLG, DNMT3B, SLC25A34,
OXLD1, CCR4, RAD9B, AIG1, DIO1, IGSF5, RAB34, HORMAD1, RASSF4, SKIDA1, CSHL1, NOTCH2, AVPR2, SERPINF1, CMTM8, MAOA, USP40, CLDND2, LAPTM4A, ZBTB49, MRPS15, SLC1A7, TAS2R1, SLC4A9, BLOC1S4,
LRCOL1, PRDX1, IFT70B, DYDC2, IQSEC1, KCNG2, LPXN, NBEAL2, SPO11, CTDSP1, GRAP, RPS15A, ZNF24, LMTK1, SLC25A13, CABYR, TTK, PRPSAP2, NMRAL1, SLC20A2, CLEC14A, LGR4, PARVA, ESYT1, PLEKHA8,
PCDHB2, PAPPA2, HDHD2, ZFP41, SNX32, IL18RAP, NCR1, NRN1L, AICDA, CUBN, ANXA5, P3H2, MUM1, SYT15, SYTL3, RPS17, SLC22A8, PKN3, UBASH3A, PAQR8, CAVIN1, PTGER3, MCCC1, SEC31B, CARNS1,
TOM1L1, SLC38A2, DDIAS, LCAT, HJURP, TIE1, PAFAH1B3, QRSL1, PALS1, OXA1L, PRKAA1, UCK1, FANCM, MCOLN1, DIAPH3, LZTFL1, MIER3, PLA2G2D, FFAR3, CD63, NDUFAB1, OR2B11, CPEB2, AWAT2, KIF13A,
VSIG10, DNAH7, ZNF726, CREBZF, SEMA3D, HAL, NDUFC1, HVCN1, MAD2L1, CD46, UBXN7, KLK6, DDX11, TTC36, GIP, MRPS9, PUDP, STPG4, AZIN2, FCHSD1, ZCRB1, SCRN2, OR1M1, TXNRD1, NSD2,
EVA1B, TVP23A, EN2, BLOC1S5, MAP3K10, C1orf198, RUNDC3B, UBE2L6, DOCK7, CAPRIN2, HADHB, TMEM145, CPXM1, CDNF, ZCCHC24, GRK4, ZSWIM2, CLUH, PHF2, SLC25A17, HIGD1A, ABHD10, ATP11A, KCNH8, PRR5L,
SLC39A12, TXNIP, ZIC5, CDH5, PHACTR4, PSME3, METTL26, NSMAF, UBE2U, IPO8, INKA1, SGCG, MC3R, MAP3K21, PSMD5, P2RX5, OR2AG1, HOXD10, EDIL3, COL4A6, PYGB, SAXO6, AHCYL2, CXXC4, GPC4,
SGO2, DVL3, ABCA1, MCM8, MIER1, RBL2, CYP27A1, VIM, TOMM34, NFYC, TP53BP2, SUCLG1, FBXL13, STIP1, PSENEN, ETNPPL, ABCC2, KCNE3, SPR, FABP12, MYL2, SFXN5, SERPIND1, KIAA1328, RGR,
SLC39A2, PPA1, GBE1, SLC35E4, PCM1, OSBPL1A, CSF1, RPE65, PI4K2B, SOD3, C1QL2, GP2, FZD6, MAVS, SHC1, LYZ, TMEM61, PHF5A, KLF2, TM9SF4, CWF19L2, ARHGAP6, PIP4P2, TRIM6-TRIM34, PRKN,
RARRES2, PLEKHG1, NT5C3A, ISCA2, SLC9A8, S100A1, SCAF11, NECAP1, LOC101928991, GGACT, CYP2J2, OR9A2, NBAS, TYMP, ZNF605, VMO1, ALDH5A1, UBXN10, MARCHF8, CFAP300, SPARCL1, TAFAZZIN, CDH3

Gene set: Piriform area, polymorph layer
